Organism: Homo sapiens
Source: Enrichr library Rare Diseases AutoRIF ARCHS4 Predictions
Set type: genes associated with a disease
Resource: https://amp.pharm.mssm.edu/geneshot/

Genes (200):
LILRB2, C1QA, LYN, SPI1, AP5B1, TNFRSF14, CLEC5A, VSIG4, WDR81, ADGRE2, TMEM127, PLEKHM2, FURIN, SLC49A3, CTSZ, PNPLA6, MS4A7, ADAP2, SNX9, MGAT1, FCGRT, CYTH4, OGFR, GRINA, PRKCD,
TLR4, CD68, CYBB, LAPTM5, LAMP1, EMILIN2, METRNL, RAB5C, SIGLEC1, ADA2, RIN3, IRAK2, ANXA11, LHFPL2, CSRNP1, TTYH3, DENND5A, TLN1, FTL, TIMP2, TCIRG1, CTSL, STAB1, TGOLN2, TYROBP,
TMBIM1, IER3, GAK, LILRB4, DRAM1, CTSB, STK40, SLC15A3, PIK3R5, SLC43A2, TYMP, MAN2B1, CAPG, SQOR, RELB, STX11, IFI30, PPM1M, ZC3H12A, EHBP1L1, CXCL16, SRC, HMOX1, PILRA, CD163,
TNIP1, CHPF2, ARHGEF2, CEBPB, NCF2, TLR2, CREG1, FOSL2, SIRPA, CMKLR1, CCR1, HCK, ACP5, TBC1D2B, PLA2G7, RNF19B, ELL, NFKB2, PPP1R18, CHST11, PLAUR, ITGAM, LACTB, NPL, FPR3,
TBXAS1, HEXB, MSC, PFKFB3, CD84, MPEG1, MMP19, TNFAIP2, SOD2, LILRA6, SBNO2, CTSD, EHD1, MAFB, AMPD3, PLEKHO2, TNFRSF1B, NINJ1, PLXND1, ARAP1, ICAM1, CLCN7, RAPGEF1, ENG, FMNL1,
FAM20C, ZYX, SPHK1, SLAMF8, CD14, FLVCR2, TFE3, MMP9, MYO9B, NPC2, ELF4, LILRB3, SUSD6, ARHGAP31, THEMIS2, GAA, MVP, ITGAX, C5AR1, CD4, GPR84, PIK3AP1, PTPRE, FERMT3, MOB3C,
CYP27A1, CSF1R, PI4K2A, STAT6, SIGLEC9, VASP, ABCD1, TNS3, CTSS, ARRB2, TICAM1, FCER1G, APOBR, GRN, TOM1, LRP10, LILRB5, OSCAR, LRP1, RASSF4, MAPKAPK2, UNC93B1, PLEKHO1, IL10RA, TNFRSF1A,
C3AR1, BCL3, ADORA2A, GNAI2, PPARD, IRF5, GNS, SH2B3, LILRB1, CCR5, CCRL2, NUCB1, LGALS9, IFNGR2, PSAP, TPP1, RAB7B, C1QC, HK3, GRAMD1A, CTSA, LGMN, ARHGEF11, FGR, GM2A

Gene list: Farber's disease
